PMC7142218 F1
Homo sapiens, Enrichr library PFOCR Pathways 2023

Study: PMC7142218
Set type: genes read from a pathway figure of a published paper
Resource: https://pfocr.wikipathways.org/

Genes (12):
- FGF2 (fibroblast growth factor 2)
- FGFR1 (fibroblast growth factor receptor 1)
- FGFR2 (fibroblast growth factor receptor 2)
- FGFR3 (fibroblast growth factor receptor 3)
- FGFR4 (fibroblast growth factor receptor 4)
- FRS2 (fibroblast growth factor receptor substrate 2)
- GRB2 (growth factor receptor bound protein 2)
- IRF3 (interferon regulatory factor 3)
- IRF7 (interferon regulatory factor 7)
- MAK (male germ cell associated kinase)
- MAVS (mitochondrial antiviral signaling protein)
- PLP2 (proteolipid protein 2)
